regulation of cytokine production
Homo sapiens, Harmonizome dataset GO Biological Process Annotations

Any process that modulates the frequency, rate, or extent of production of a cytokine. (Gene Ontology, GO_0001817)

Link: http://amigo.geneontology.org/amigo/term/GO:0001817
Set type: biological process
Association: gene-biological process associations from curated gene annotations
Measurement: association by literature curation

Genes (492):
ABL1, ABL2, ACE2, ACKR1, ACOD1, ACP5, ADAM17, ADAM8, ADCYAP1, ADIPOQ, ADORA2B, ADRA2A, AFAP1L2, AGPAT1, AGPAT2, AGT, AGTR2, AIM2, AKIRIN2, ALOX15B, ANGPT1, ANKRD42, ANXA1, ANXA4, APOA1,
APOA2, APOD, ARFGEF2, ARHGEF2, ARNT, ARRB1, ARRB2, ASB1, ATF2, ATF4, ATG12, ATG5, ATP6AP2, AXL, AZU1, BANK1, BCL10, BCL3, BCL6, BPI, BRCA1, BST2, BTK, BTN2A2, C1QBP,
C1QTNF3, C3, C3AR1, C5, C5AR2, CACTIN, CADM1, CARD11, CARD8, CARD9, CARMIL2, CASP1, CASP5, CCBE1, CCL19, CCL2, CCL20, CCL3, CCM2L, CCR2, CCR7, CD14, CD2, CD24, CD274,
CD276, CD28, CD2AP, CD34, CD36, CD3E, CD4, CD40, CD40LG, CD46, CD58, CD74, CD80, CD83, CD86, CDH3, CEBPB, CEBPG, CGAS, CHIA, CHID1, CHUK, CIDEA, CLC, CLEC4E,
CLEC5A, CLEC6A, CLEC9A, CLU, CMKLR1, CRCP, CREBBP, CRP, CRTAM, CSF1R, CSF2, CSK, CTNNB1, CX3CL1, CYLD, CYP1B1, DDIT3, DDX3X, DDX41, DHX36, DHX58, DHX9, DLL1, DRD2, DTX4,
EBI3, EIF2AK2, EIF2AK3, ELANE, ELF1, EP300, EPX, EREG, F2R, F2RL1, FADD, FCER1A, FCER1G, FCN1, FFAR2, FFAR3, FFAR4, FGR, FLT4, FOXJ1, FOXP1, FOXP3, FURIN, FZD5, GAS6,
GATA3, GATA4, GATA6, GBA1, GDF2, GHRL, GHSR, GLMN, GPAM, GPRC5B, GSTP1, HDAC7, HEG1, HERC5, HHLA2, HIF1A, HILPDA, HLA-DPA1, HLA-DPB1, HLA-E, HLA-G, HMOX1, HPSE, HSF1, HSPB1,
HSPD1, HTR2B, HYAL2, IDO1, IFI16, IFIH1, IFNA2, IFNAR1, IFNB1, IFNG, IFNL1, IFT54, IGF2BP1, IGF2BP2, IGF2BP3, IKBKB, IKBKE, IKBKG, IL10, IL12A, IL12B, IL12RB1, IL12RB2, IL13, IL15,
IL17A, IL17B, IL17C, IL17F, IL17RA, IL17RC, IL18, IL18R1, IL1A, IL1B, IL2, IL20RB, IL21, IL23A, IL23R, IL26, IL27, IL27RA, IL33, IL33R, IL36A, IL36B, IL36G, IL36R, IL36RN,
IL4, IL4R, IL5RA, IL6, IL6R, IL6ST, IL9, INHA, INHBA, INHBB, INS, IQGAP1, IRAK3, IRF1, IRF3, IRF4, IRF5, IRF7, IRF8, ISG15, ISL1, ITCH, JAK2, JAK3, KAT5,
KLF2, KLF4, LAG3, LBP, LEF1, LEP, LGR4, LILRB1, LITAF, LRRC32, LRRFIP1, LSM14A, LTA, LTB, LTF, LURAP1, LYN, MALT1, MAP2K3, MAP2K5, MAP3K7, MAPK13, MAPK14, MAPK9, MAPKAPK2,
MAST2, MAVS, MC1R, MEFV, MIF, MPL, MRE11, MUL1, MYD88, NCKAP1L, NDFIP1, NDRG2, NFAM1, NFATC4, NFKB1, NFKB2, NFKBIA, NFKBIB, NFKBIL1, NLRC3, NLRC5, NLRP1, NLRP10, NLRP12, NLRP2,
NLRP3, NLRP4, NLRX1, NOD1, NOD2, NODAL, NOX1, ORM1, OTUD5, OTUD7B, P2RX7, PAEP, PANX1, PARK7, PCBP2, PDCD1LG2, PDE4B, PDE4D, PELI1, PELI3, PER1, PF4, PGLYRP1, PGLYRP2, PGLYRP3,
PGLYRP4, PIK3R1, PIN1, PLCB1, POLR1C, POLR1D, POLR2E, POLR2F, POLR2H, POLR2K, POLR2L, POLR3A, POLR3B, POLR3C, POLR3D, POLR3F, POLR3G, POLR3GL, POLR3H, POLR3K, POMC, PPM1B, PRG2, PRG3, PRG4,
PRKCQ, PRKCZ, PRKD2, PRKDC, PRNP, PTGER4, PTGS2, PYCARD, PYDC1, RAB7B, RABGEF1, RAC1, RARA, REL, RELA, RELB, RGCC, RIGI, RIPK1, RIPK2, RIPK3, RNF125, RNF128, RNF135, RNF216,
RORA, RPS27A, RPS6KA4, RPS6KA5, RSAD2, RUNX1, S1PR3, SAA1, SASH3, SCAMP5, SCGB1A1, SELENOS, SEMA7A, SERPINB7, SERPINE1, SERPINF2, SFTPD, SIGIRR, SLC11A1, SMAD3, SMAD4, SNAI2, SOD1, SPHK1, SPON2,
SRC, SRGN, SSC5D, STAT5A, STAT5B, STAT6, STING1, SULF1, SULF2, SYK, TAX1BP1, TBC1D23, TBK1, TEK, TGFB1, TGFB2, TGFB3, THBS1, TIA1, TICAM1, TIGIT, TIRAP, TLR1, TLR10, TLR2,
TLR3, TLR4, TLR5, TLR6, TLR7, TLR8, TLR9, TMF1, TMIGD2, TNF, TNFAIP3, TNFRSF13C, TNFRSF14, TNFRSF1A, TNFRSF21, TNFRSF4, TNFRSF8, TNFRSF9, TNFSF15, TNFSF4, TNFSF9, TRAF2, TRAF3, TRAF6, TREX1,
TRIB2, TRIL, TRIM15, TRIM16, TRIM21, TRIM25, TRIM27, TRIM32, TRIM38, TRIM56, TRPM4, TSPO, TUSC2, TUT4, TWIST1, TWIST2, TXK, UBA52, UBA7, UBASH3A, UBB, UBC, UBE2D3, UBE2L6, UCN,
VSIG4, VSIR, VTCN1, WNT11, WNT5A, XBP1, XCL1, XRCC5, XRCC6, ZBP1, ZBTB32, ZC3H12A, ZFP36, ZFPM1, ZNF287, ZNF580, ZP3
